Gene list: prethalamus
Species: Mus musculus (genes given as human orthologs)
Database: Harmonizome dataset Allen Brain Atlas Adult Mouse Brain Tissue Gene Expression Profiles
Set type: tissue
Association: gene-tissue associations by differential expression of gene across tissues
Measurement: gene expression by in situ hybridization

High expression (69):
PHETA2, GPX1, BMPER, FKBP10, SERPINA7, OR6A2, CTRC, CSRP1, HTRA4, SCIN, GALNT5, TIPRL, OR7C2, TSPAN2, LANCL3, SLC23A1, OR1J1, TPGS2, LRRC38, OMD, PEAK1, HCRT, SLC45A1, KRT31, ATXN1,
PGM5, UCN3, PSTPIP2, SURF6, CCDC175, KCNS3, LAMP2, EVA1B, GLRX2, WRN, FIGN, GJC1, VEGFC, ERGIC2, CASP16P, ADCY10, SAMD5, OLIG1, IAH1, TPRG1, ANKRD22, RABGAP1L, SAP30BP, ANKMY1, RAMP3,
FHDC1, LEF1, ABHD12B, EIF4G1, GALNT6, SOCS6, TAGAP, KCNJ13, CEND1, TNNT1, RAPGEF6, CYP11A1, IQCK, SQSTM1, PMCH, RRS1, CLIC4, DDAH1, CAMK1D

Low expression (118):
INHBE, CLEC4A, SLC6A14, OR10S1, KDM2B, DPP4, BPIFA2, PCDHB5, MYO15A, TNNI3, ACTL7B, SLC25A43, MAPK12, TMEM117, ALDH1L2, NUDCD2, SCN9A, FSCN3, FOXA3, UBE2L6, HSD3B1, ASB5, SLC22A1, GCNT2, SFRP4,
MRGPRX2, KLK3, TNFRSF11B, GP9, SPX, CASP14, LRRC52, ADAM18, TSHB, IGBP1, KBTBD12, FGF19, CABYR, HCRTR2, PKHD1, MKRN2OS, MCEMP1, LYPLAL1, FAM169A, DIPK2A, TACR2, CXCR2, KRT36, ZNF394, GPRC5A,
GALNT7, PCDHGB1, TNNI3K, SPSB2, PSMA8, PCDHB14, OTX1, MSL1, FREM2, MAT1A, LEP, VSIG1, PLA2G2D, RNF144A, F10, PJVK, GATC, CHD1, FHIT, PCBD2, MYH7, CRYGS, CAMP, RDH16, CIMAP1C,
CLEC1A, GBA1, ZNF182, CYP7A1, SLC5A2, B3GALT4, ZNF595, MYO1F, FOXS1, DET1, DKK4, TMPRSS11F, PATL1, GARIN5A, ERICH6, ZNF518A, HOXA6, ZFP82, LGSN, OR52D1, HEBP2, HSCB, CASP8AP2, TGM6, HOXB3,
SMARCA4, TATDN3, GSC2, A1CF, OR6B1, SLC67A1, RNF213, PAX7, HUNK, PGGHG, ABCC9, SIT1, ADAM7, GNAT2, PTPN18, SAXO1, PAH, BCL2A1
